# Cornelia de Lange syndrome 3

Organism: Homo sapiens
Source: Rat Genome Database disease ontology annotations
Evidence codes: IAGP association of genotype and phenotype; ISS sequence or structural similarity

A Cornelia de Lange syndrome that has material basis in heterozygous mutation in the SMC3 gene on chromosome 10q25.2.

Genes annotated directly (1):
- SMC3 (structural maintenance of chromosomes 3): IAGP from ClinVar; IAGP from OMIM; IAGP from ClinVar PMID:17273969; 10 more

Identifier: DOID:0080507
Synonyms: CDLS3; Cornelia De Lange syndrome 3 with or without midline brain defects; SMC3-RELATED CONDITION
Parent terms: is a autosomal dominant disease; is a Cornelia de Lange syndrome
